Disease: acrocapitofemoral dysplasia
Species: Mus musculus
Database: Alliance of Genome Resources disease annotations
Description: An osteochondrodysplasia characterized by postnatal-onset disproportionate short stature, relatively large head, narrow thorax, lumbar lordosis, short limbs, and brachydactyly with small broad nails and that has material basis in homozygous mutation in the Indian hedgehog homolog (IHH) gene on chromosome 2q35.
Identifier: DOID:0050604
Synonyms: ACFD
Parent terms: is a brachydactyly; is a autosomal recessive disease; is a osteochondrodysplasia; is a Growth Disorders
Evidence codes: IEA electronic annotation

Associated genes (1):
- Ihh (Indian hedgehog): implicated via orthology, IEA based on IHH (Hsa)
